ITK
Homo sapiens, Enrichr library KEA 2015

Set type: substrates of a kinase
Resource: http://amp.pharm.mssm.edu/Enrichr

Genes (13):
- ITK (IL2 inducible T cell kinase)
- ERBIN (erbb2 interacting protein)
- BCAR1 (BCAR1 scaffold protein, Cas family member)
- TEC (tec protein tyrosine kinase)
- TBX21 (T-box transcription factor 21)
- PLCG1 (phospholipase C gamma 1)
- EMB (embigin)
- SIGLEC10 (sialic acid binding Ig like lectin 10)
- CD28 (CD28 molecule)
- HAVCR2 (hepatitis A virus cellular receptor 2)
- ABLIM1 (actin binding LIM protein 1)
- BTK (Bruton tyrosine kinase)
- BMX (BMX non-receptor tyrosine kinase)
